# NONMMUG014891

Organism: Mus musculus
Source: miEAA, NPInter mature

microRNAs (4):
- mmu-miR-1193-3p
- mmu-miR-379-5p
- mmu-miR-485-5p
- mmu-miR-493-3p
